# agmatinase activity

Organism: Candida albicans SC5314
Source: Gene Ontology annotations
Aspect: molecular function
Evidence codes: IBA biological aspect of ancestor; IMP mutant phenotype

Catalysis of the reaction: agmatine + H2O = putrescine + urea.

Genes annotated directly (2):
- AGT1: enables, IMP PMID:32788384; IBA
- GBU1: enables, IBA

Identifier: GO:0008783
Parent terms: is a hydrolase activity, acting on carbon-nitrogen (but not peptide) bonds, in linear amidines
